Organism: Homo sapiens
Source: Enrichr library PFOCR Pathways 2023
Set type: genes read from a pathway figure of a published paper
Resource: https://pfocr.wikipathways.org/

Genes (9):
AMBRA1, ATG101, ATG13, ATG14, NRBF2, TFE3, TFEB, ULK1, UVRAG

Set: PMC7565554 F4
Study: PMC7565554
